Organism: Caenorhabditis elegans
Source: WormEnrichr library GO Molecular Function GeneRIF Predicted zscore
Set type: genes predicted for the term from their co-expression with genes already linked to it

Genes (200):
aat-5 abts-3 ace-2 aexr-3 amt-3 arcp-1 atln-2 avr-15 bar-1 C01C4.3 C26D10.6 C44H9.5 cab-1 cal-4 camt-1 cca-1 cdka-1 ceh-18 cest-26 cha-1 ckk-1 ckr-2 clh-2 clip-1 clp-4
cpna-5 daf-5 del-9 dgk-5 DH11.5 dkf-2 dlk-1 dmsr-1 dmsr-8 dop-1 dop-5 eat-4 egl-10 egl-19 egl-8 exp-2 F10E7.9 F20D6.8 F21D12.3 F28C1.3 F32B5.6 F32B5.7 F35B12.10 F46G10.2 F54G2.1
fbxl-1 flp-18 flp-19 flp-3 flp-6 flp-9 frm-8 frpr-5 gar-1 gar-2 gbb-1 gbb-2 gcy-28 gfrl-1 glb-24 glt-4 gnrr-4 gpcp-1 H10E21.5 hif-1 hlh-11 ida-1 igeg-1 ilcr-1 ist-1
jnk-1 jph-1 K03A11.5 K05F1.6 kcc-2 kcnl-1 kcnl-3 kin-1 kin-29 klp-4 klu-2 kvs-3 lev-10 lgc-39 lgc-50 lim-9 lite-1 madf-9 marc-5 mec-1 mef-2 mfsd-6 mgl-2 mgl-3 mpz-1
nac-3 nca-2 ncr-1 ncx-2 ncx-4 ndnf-1 nep-11 nep-21 nep-26 nfki-1 nhr-1 nhr-19 nhr-40 nhr-6 nhr-88 nlg-1 nlp-14 nlp-16 nlp-8 npr-2 npr-28 npr-3 nrsn-1 nrx-1 nssp-70
olrn-1 pde-1 pde-3 pde-4 pde-6 pdf-1 pdfr-1 pghm-1 pho-4 pitp-1 pkc-1 plc-1 pll-1 prk-1 ptl-1 qui-1 R13H4.5 rbf-1 rgs-6 rpy-1 rskn-2 saeg-1 sbt-1 scd-2 seb-3
shl-1 sipa-1 slo-2 sma-10 snf-3 snt-4 snt-5 srlf-32 srsy-2 T07F12.4 T12A7.2 T13H5.1 T28D6.5 tag-180 tax-6 tent-5 tmc-1 tom-1 tpa-1 tps-1 trk-1 twk-17 twk-7 unc-10 unc-103
unc-104 unc-13 unc-14 unc-18 unc-2 unc-36 unc-43 unc-49 unc-58 unc-64 unc-7 unc-77 unc-79 unc-80 unc-9 unk-1 vhp-1 VM106R.1 W05F2.7 xbx-5 Y105C5A.15 Y15E3A.4 Y54G2A.32 Y70G10A.3 ZC581.9

Gene set: transforming growth factor beta receptor binding (GO:0005160)
